# Periodic hypokalemic paresis

Organism: Homo sapiens
Source: DisGeNET, all sources
Class: Disease or Syndrome

Score 0.1 to 0.3 (9):
- CA2 (carbonic anhydrase 2)
- CACNA1S (calcium voltage-gated channel subunit alpha1 S)
- GABRA3 (gamma-aminobutyric acid type A receptor subunit alpha3)
- KCNJ2 (potassium inwardly rectifying channel subfamily J member 2)
- SCN4A (sodium voltage-gated channel alpha subunit 4)
- SLC4A1 (solute carrier family 4 member 1 (Diego blood group))
- KCNE3 (potassium voltage-gated channel subfamily E regulatory subunit 3)
- CDH23 (cadherin related 23)
- KCNJ18 (potassium inwardly rectifying channel subfamily J member 18)

UMLS: C4021553
